GO term: cysteine-type aminopeptidase activity
Species: Nakaseomyces glabratus CBS 138
Database: Gene Ontology annotations
Description: Catalysis of the hydrolysis of a single N-terminal amino acid residue from a polypeptide chain by a mechanism in which the sulfhydryl group of a cysteine residue at the active center acts as a nucleophile.
Identifier: GO:0070005
Parent terms: is a aminopeptidase activity; is a cysteine-type exopeptidase activity
Aspect: molecular function
Evidence codes: IEA electronic annotation

Genes annotated directly (1):
- CAGL0J07568g: enables, IEA
